Organism: Mus musculus
Source: TFLink, small-scale evidence

Targets (14):
- Atoh1 (atonal bHLH transcription factor 1): inferred by curator [TRRUST]; PMID 22340499, 29087512
- Ccna2 (cyclin A2): inferred by curator [TRRUST]; PMID 15123840, 29087512
- Ccnd1 (cyclin D1): inferred by curator [TRRUST]; PMID 29087512, 23527134
- Dusp6 (dual specificity phosphatase 6): inferred by curator [TRRUST]; PMID 29087512, 22945933, 14614133
- Mtor (mechanistic target of rapamycin kinase): inferred by curator [TRRUST]; PMID 29087512, 22197309
- Myf5 (myogenic factor 5): inferred by curator [TRRUST]; PMID 17592144, 29087512
- Myod1 (myogenic differentiation 1): inferred by curator [TRRUST]; PMID 29087512, 23840772
- Myog (myogenin): inferred by curator [TRRUST]; PMID 19008232, 29087512
- Neurod1 (neurogenic differentiation 1): inferred by curator [TRRUST]; PMID 29087512, 22513373
- Neurog1 (neurogenin 1): inferred by curator [TRRUST]; PMID 29087512, 22513373
- Pax2 (paired box 2): inferred by curator [TRRUST]; PMID 29087512, 12783782
- Sall1 (spalt like transcription factor 1): inferred by curator [TRRUST]; PMID 29087512, 12783782
- Six2 (sine oculis-related homeobox 2): inferred by curator [TRRUST]; PMID 29087512, 12783782
- Vegfc (vascular endothelial growth factor C): inferred by curator [TRRUST]; PMID 22466647, 29087512

Transcription factor: Six1 (sine oculis-related homeobox 1)
